Organism: Mus musculus
Source: Mouse Genome Informatics, Mammalian Phenotype annotations of single-gene genotypes

Genes whose perturbation gives this phenotype (4):
- Ccr1 (C-C motif chemokine receptor 1): Ccr1<tm1Cge>/Ccr1<tm1Cge> PMID:15557190
- Mir146 (microRNA 146): Mir146<tm1.1Bal>/Mir146<tm1.1Bal> PMID:21555486; Mir146<tm2.1Bal>/Mir146<tm2.1Bal> PMID:21555486
- Arg1 (arginase, liver): Arg1<tm1.1Pmu>/Arg1<tm1.1Pmu> PMID:18978793
- Stat1 (signal transducer and activator of transcription 1): Stat1<tm1Uvin>/Stat1<tm1Uvin> PMID:21636857

Phenotype: increased macrophage nitric oxide production
greater production of macrophage-derived nitric oxide due to biosynthesis or secretion following a cellular stimulus, resulting in an increase in its intracellular or extracellular levels
Identifier: MP:0011076
Synonyms: increased macrophage NO production
Parent terms: is a abnormal macrophage nitric oxide production
